U2-type precatalytic spliceosome
Macaca mulatta, Gene Ontology annotations

A spliceosomal complex that is formed by the recruitment of the preassembled U4/U6.U5 tri-snRNP to the prespliceosome. Although all 5 snRNPs are present, the precatalytic spliceosome is catalytically inactive. The precatalytic spliceosome includes many proteins in addition to those found in the U1, U2 and U4/U6.U5 snRNPs.

Identifier: GO:0071005
Synonyms: major precatalytic spliceosome
Parent terms: is a U2-type spliceosomal complex; is a precatalytic spliceosome
Aspect: cellular component
Evidence codes: IEA electronic annotation

Genes annotated directly: part of, IEA (43):
- BUD13 (BUD13 homolog)
- CWC22 (CWC22 spliceosome associated protein homolog)
- CWC27 (CWC27 spliceosome associated cyclophilin)
- DHX16 (DEAH-box helicase 16)
- EFTUD2 (elongation factor Tu GTP binding domain containing 2)
- IK (IK cytokine)
- LOC719351
- LSM4 (LSM4 homolog, U6 small nuclear RNA and mRNA degradation associated)
- LSM5 (LSM5 homolog, U6 small nuclear RNA and mRNA degradation associated)
- LSM6 (LSM6 homolog, U6 small nuclear RNA and mRNA degradation associated)
- LSM7 (LSM7 homolog, U6 small nuclear RNA and mRNA degradation associated)
- LSM8 (LSM8 homolog, U6 small nuclear RNA associated)
- MAGOHB (mago homolog B, exon junction complex subunit)
- MFAP1 (microfibril associated protein 1)
- PHF5A (PHD finger protein 5A)
- PRPF3 (pre-mRNA processing factor 3)
- PRPF31 (pre-mRNA processing factor 31)
- PRPF38A (pre-mRNA processing factor 38A)
- PRPF4 (pre-mRNA splicing tri-snRNP complex factor PRPF4)
- PRPF8 (pre-mRNA processing factor 8)
- RBMX2 (RNA binding motif protein X-linked 2)
- RNF113A (ring finger protein 113A)
- SART1 (spliceosome associated factor 1, recruiter of U4/U6.U5 tri-snRNP)
- SF3A1 (splicing factor 3a subunit 1)
- SF3A2 (splicing factor 3a subunit 2)
- SF3A3 (splicing factor 3a subunit 3)
- SF3B1 (splicing factor 3b subunit 1)
- SF3B2 (splicing factor 3b subunit 2)
- SF3B3 (splicing factor 3b subunit 3)
- SF3B4 (splicing factor 3b subunit 4)
- SMU1 (SMU1 DNA replication regulator and spliceosomal factor)
- SNIP1 (Smad nuclear interacting protein 1)
- SNRNP200 (small nuclear ribonucleoprotein U5 subunit 200)
- SNRPA1 (small nuclear ribonucleoprotein polypeptide A')
- SNRPB (small nuclear ribonucleoprotein polypeptides B and B1)
- SNRPB2 (small nuclear ribonucleoprotein polypeptide B2)
- SNRPD1 (small nuclear ribonucleoprotein D1 polypeptide)
- SNRPD2 (small nuclear ribonucleoprotein D2 polypeptide)
- SNRPG (small nuclear ribonucleoprotein polypeptide G)
- SNU13 (small nuclear ribonucleoprotein 13)
- SRRM2 (serine/arginine repetitive matrix 2)
- TXNL4A (thioredoxin like 4A)
- WBP4 (WW domain binding protein 4)
